MP:0002886 abnormal glutamate-mediated receptor currents
Mus musculus, Enrichr library MGI Mammalian Phenotype 2017

Set type: genes associated with a phenotype

Genes (15):
Cacng8, Clstn1, Dhcr7, Dlg4, Efna3, Gnaq, Grik1, Grik2, Grin1, Lgi1, Lzts1, Nlgn3, Pip5k1c, Shank3, Tnfrsf1a
